Cone photoreceptor cell, Retina
Mus musculus, CellMarker 2.0

Cell Ontology: CL:0000287
Papers: Reactive microglia and IL1β/IL-1R1-signaling mediate neuroprotection in excitotoxin-damaged mouse retina. Journal of neuroinflammation 2019 (PMID 31170999) | Clarin-1 expression in adult mouse and human retina highlights a role of Müller glia in Usher syndrome. The Journal of pathology 2019 (PMID 31625146) | Diversification of multipotential postmitotic mouse retinal ganglion cell precursors into discrete types. eLife 2022 (PMID 35191836)
Tissue: Retina
Condition: normal

Marker genes (4):
- Opn1mw (opsin 1 (cone pigments), medium-wave-sensitive (color blindness, deutan)): experiment (PMID 31170999, 31625146)
- Crx (cone-rod homeobox): experiment (PMID 35191836)
- Otx2 (orthodenticle homeobox 2): experiment (PMID 35191836)
- Arr3 (arrestin 3, retinal): experiment (PMID 31170999, 31625146)
